# aromatic amino acid catabolic process

Organism: Canis lupus familiaris
Source: Gene Ontology annotations
Aspect: biological process
Evidence codes: IEA electronic annotation

The chemical reactions and pathways resulting in the breakdown of an amino acid whose structure includes an aromatic ring.

Genes annotated directly (1):
- TAT (tyrosine aminotransferase): involved in, IEA

Further genes annotated to more specific terms (19):
- ACMSD (aminocarboxymuconate semialdehyde decarboxylase)
- AFMID (arylformamidase)
- AMDHD1 (amidohydrolase domain containing 1)
- FAH (fumarylacetoacetate hydrolase)
- GSTZ1 (glutathione S-transferase zeta 1)
- HAAO (3-hydroxyanthranilate 3,4-dioxygenase)
- HAL (histidine ammonia-lyase)
- HDC (histidine decarboxylase)
- HGD (homogentisate 1,2-dioxygenase)
- HPD (4-hydroxyphenylpyruvate dioxygenase)
- IDO1 (indoleamine 2,3-dioxygenase 1)
- IDO2 (indoleamine 2,3-dioxygenase 2)
- IL4I1 (interleukin 4 induced 1)
- KMO (kynurenine 3-monooxygenase)
- KYNU (kynureninase)
- PAH (phenylalanine hydroxylase)
- QDPR (quinoid dihydropteridine reductase)
- TDO2 (tryptophan 2,3-dioxygenase)
- UROC1 (urocanate hydratase 1)

Identifier: GO:0009074
Synonyms: aromatic amino acid family breakdown; aromatic amino acid family catabolism; aromatic amino acid family degradation
Parent terms: is a aromatic amino acid metabolic process; is a carboxylic acid catabolic process
Child terms with annotated genes: L-histidine catabolic process (4); L-phenylalanine catabolic process (7); L-tryptophan catabolic process (9); L-tyrosine catabolic process (5)
